# SRP-dependent cotranslational protein targeting to membrane

Organism: Homo sapiens
Source: miEAA, miRPathDB GO Biological process mature

microRNAs (26):
hsa-miR-25-3p, hsa-miR-186-5p, hsa-miR-92b-3p, hsa-miR-892b, hsa-miR-16-5p, hsa-miR-615-3p, hsa-miR-31-5p, hsa-miR-331-3p, hsa-miR-423-5p, hsa-miR-503-5p, hsa-miR-125b-5p, hsa-miR-652-3p, hsa-miR-1180-3p, hsa-miR-99a-5p, hsa-miR-4477a, hsa-miR-484, hsa-miR-423-3p, hsa-miR-92a-3p, hsa-miR-22-3p, hsa-let-7a-5p, hsa-miR-766-3p, hsa-miR-18a-3p, hsa-miR-744-5p, hsa-miR-1260b, hsa-miR-324-3p,
hsa-miR-100-5p
